Organism: Escherichia coli K-12
Source: Gene Ontology annotations
Aspect: molecular function
Evidence codes: IBA biological aspect of ancestor; IDA direct assay

Genes annotated directly (2):
- rnm (RNase AM): enables, IDA PMID:25871919; IDA PMID:32343306; IBA
- ygdG (flap endonuclease): enables, IDA PMID:39675608

GO term: 5'-3' RNA exonuclease activity
Catalysis of the sequential cleavage of mononucleotides from a free 5' terminus of an RNA molecule.
Identifier: GO:0004534
Synonyms: 5'-3' exoribonuclease activity
Parent terms: is a 5'-3' exonuclease activity; is a RNA exonuclease activity, producing 5'-phosphomonoesters
